Organism: Homo sapiens
Source: Harmonizome dataset Roadmap Epigenomics Histone Modification Site Profiles
Set type: histone modification site profile
Association: gene-histone modification site profile associations by modification of histone near gene in cell or tissue
Measurement: histone DNA-binding by ChIP-seq

Genes (2164):
A4GALT, AADAT, AAMP, AASS, ABAT, ABCB4, ABCC3, ABCD2, ABCG2, ABCG4, ABHD1, ABHD12B, ABHD18, ABLIM2, ABLIM3, ABO, ABT1, ABTB2, ACACA, ACAD11, ACAD8, ACADL, ACADS, ACAT2, ACBD4,
ACCS, ACE, ACHE, ACOT12, ACOT2, ACOT7, ACOXL, ACP2, ACRBP, ACSM3, ACTR10, ACTR1A, ACTR3C, ACTR6, ACYP2, ADAM11, ADAM23, ADAM8, ADAMTS1, ADAMTS12, ADAMTS14, ADAMTS17, ADAMTS3, ADAMTS6, ADAMTS7,
ADARB2, ADCY4, ADCY6, ADD2, ADGRB3, ADGRG6, ADGRL2, ADGRV1, ADORA1, ADORA2B, ADRA1B, ADRA2A, ADSS1, AFAP1L1, AFMID, AGBL2, AGPAT5, AGTRAP, AHSA1, AIF1L, AIFM3, AIG1, AIMP2, AIRIM, AK1,
AK3, AK5, AK7, AK8, AKAP7, AKR7A3, ALDH1A1, ALDH1A2, ALDH1A3, ALDH1L2, ALDH2, ALDH5A1, ALDH6A1, ALG14, ALG2, ALG6, ALKAL1, ALKBH1, ALKBH6, ALKBH7, ALOX15, ALOX5, ALPL, ALX4, AMACR,
AMER2, AMOT, AMOTL2, AMPH, ANGPTL2, ANK1, ANKEF1, ANKRA2, ANKRD18B, ANKRD18DP, ANKRD20A5P, ANKRD26, ANKRD29, ANKRD31, ANKRD35, ANKRD36BP2, ANKRD39, ANKRD42, ANKRD45, ANKRD49, ANKRD50, ANKRD63, ANKS1A, ANKS1B, ANO10,
ANO5, ANPEP, ANTKMT, ANTXR1, ANXA3, ANXA5, AOPEP, AOX1, AP3B2, APBB2, APC2, APLN, APOBEC2, APOBEC4, APOBR, APOC1P1, APOE, APOL6, APOO, AQP11, AQP5, ARAP3, ARC, ARFGEF3, ARG2,
ARHGAP10, ARHGAP33, ARHGAP40, ARHGAP8, ARHGDIG, ARHGEF10, ARHGEF16, ARHGEF28, ARHGEF3, ARHGEF37, ARHGEF40, ARL11, ARL2BP, ARL5C, ARL6IP1, ARMC3, ARMC9, ARMH4, ARPC1B, ARPIN, ARPIN-AP3S2, ARRDC4, ARSA, ART5, AS3MT,
ASAH2B, ASAP2, ASB3, ASIC4, ASNSD1, ASRGL1, ASS1, ATF6B, ATG9A, ATOH7, ATP10D, ATP2B2, ATP5F1D, ATP5MG, ATP6AP1, ATP6V0A4, ATP8A2, ATP8B1, ATP8B3, ATRNL1, ATXN2, AUP1, AVEN, AXDND1, AZGP1P1,
B3GALNT1, B3GNT4, B4GALNT1, B4GALNT2, B4GALNT3, B9D1, B9D2, BACE1, BAIAP2L1, BAIAP3, BANK1, BATF3, BAZ1A, BBOF1, BBS4, BBS5, BBS7, BCAM, BCAR3, BCAT2, BCCIP, BCKDK, BCL11A, BCL2L15, BCL6B,
BCL7B, BCO2, BCOR, BCRP2, BDNF, BEND6, BET1L, BEX2, BICRAL, BIN1, BIRC5, BLM, BLOC1S5, BLOC1S5-TXNDC5, BLVRB, BMAL2, BMP3, BMP6, BMP8A, BMP8B, BMPER, BMS1, BMS1P4, BNIP5, BOC,
BOK-AS1, BOLA1, BOLL, BPHL, BPI, BRCA1, BRCC3, BRD3OS, BRF2, BRIX1, BRWD1-AS1, BSG, BST1, BTBD19, BTF3L4, BTN2A3P, BUB1B, C11orf65, C11orf71, C11orf91, C12orf56, C12orf60, C14orf132, C14orf39, C15orf62,
C16orf46, C16orf86, C18orf54, C19orf38, C19orf44, C1orf21, C1orf220, C1QTNF1, C1QTNF12, C1QTNF4, C1R, C20orf96, C2CD3, C2CD4C, C2orf15, C2orf42, C2orf72, C2orf76, C3orf52, C3orf62, C3orf70, C3orf80, C4orf36, C5orf22, C5orf52,
C7orf25, C7orf57, C8orf33, CA12, CA13, CA5BP1, CA7, CA8, CAAP1, CABLES1, CABP1, CABYR, CACNA1A, CACNA1C, CACNA1D, CACNA1E, CACNA1G, CACNA2D1, CACNG4, CADM4, CADPS2, CALB1, CALB2, CALCB, CALHM1,
CALY, CAMK2N2, CAMKMT, CAMKV, CAMSAP3, CAND2, CAPZA2, CARD10, CARMIL3, CASC15, CASP5, CATSPERE, CAV2, CAVIN3, CBFA2T3, CBX2, CC2D2A, CC2D2B, CCBE1, CCDC110, CCDC122, CCDC124, CCDC13, CCDC136, CCDC138,
CCDC144BP, CCDC150, CCDC159, CCDC169, CCDC169-SOHLH2, CCDC171, CCDC181, CCDC184, CCDC185, CCDC25, CCDC3, CCDC39, CCDC50, CCDC62, CCDC63, CCDC74A, CCDC83, CCDC88A, CCDC90B, CCKBR, CCL25, CCL27, CCL5, CCN3, CCNA1,
CCNB1, CCNB2, CCNE2, CD19, CD1D, CD244, CD276, CD300LD, CD302, CD34, CD40LG, CD69, CD81, CD8A, CD93, CD99L2, CDC14B, CDC20, CDC25A, CDC26, CDC42BPA, CDC42EP4, CDH1, CDH2, CDHR1,
CDK18, CDK20, CDK2AP1, CDK4, CDKL2, CDKN2B, CDKN2B-AS1, CDON, CEBPA, CEBPB, CEBPE, CECR7, CELF3, CELF5, CELF6, CELSR3, CEMIP, CENATAC, CENPA, CENPE, CENPF, CENPH, CENPO, CENPW, CEP126,
CEP135, CEP162, CEP170B, CEP250, CEP41, CEP55, CERCAM, CERKL, CERT1, CFAP119, CFAP126, CFAP144, CFAP161, CFAP206, CFAP20DC, CFAP221, CFAP263, CFAP276, CFAP299, CFAP300, CFAP418, CFAP43, CFAP46, CFAP52, CFAP65,
CFAP69, CFAP70, CFAP92, CFAP95, CFLAR-AS1, CGREF1, CH25H, CHAC1, CHAF1B, CHCHD10, CHD4, CHD5, CHDH, CHEK2, CHERP, CHFR, CHGB, CHLSN, CHMP4C, CHMP6, CHN1, CHRNA5, CHRNA6, CHRNA7, CHRNB4,
CHST13, CHST3, CHST6, CHTOP, CIBAR1, CIBAR1-DT, CIDEB, CIDECP1, CIMIP2C, CIMIP6, CIPC, CIT, CITED1, CIZ1, CKAP2L, CLBA1, CLCN3, CLDN1, CLDN11, CLDN22, CLDN23, CLDN3, CLDND1, CLDND2, CLEC7A,
CLGN, CLIC3, CLIC4, CLIP2, CLIP3, CLMB, CLMN, CLPSL2, CLTCL1, CLU, CLUL1, CLXN, CLYBL, CMC4, CMSS1, CMTM2, CMTM3, CMTM4, CNKSR3, CNPY1, CNRIP1, CNTN5, COA4, COBL, COBLL1,
COL13A1, COL14A1, COL15A1, COL18A1, COL24A1, COL25A1, COL4A3, COL4A4, COL5A1, COL6A1, COL7A1, COMMD10, COMMD2, COMMD4, COPA, COPG1, COPG2, COPRS, COQ6, CORO1C, CORO2B, COX10, COX15, COX5B, COXFA4L3,
CPAMD8, CPAP, CPE, CPEB1, CPED1, CPLX1, CPNE4, CPNE8, CPNE9, CPOX, CPPED1, CPS1, CPXM1, CR1L, CRABP1, CREB3L1, CREG2, CRELD1, CRIP3, CRLF2, CRMA, CROT, CRPPA, CSF1, CSNK1E,
CSPG5, CSRP2, CSTB, CSTPP1, CTBP2, CTH, CTHRC1, CTNNA1, CTPS1, CTSF, CTSW, CTTN, CTTNBP2, CTTNBP2NL, CUEDC1, CUL2, CWF19L2, CX3CR1, CXCL10, CXCL12, CXCL2, CXCL3, CXorf58, CYB561, CYB561A3,
CYB5D1, CYB5R1, CYB5R2, CYBRD1, CYGB, CYP20A1, CYP26A1, CYP27A1, CYP2J2, CYP2S1, CYP39A1, CYP4F12, CYP4F22, CYS1, CYSTM1, CYTH2, CYTH3, CYTOR, CZIB, DAB2, DACH2, DAGLA, DAPK2, DAPK3, DAZAP2,
DBF4, DBI, DCAF17, DCBLD1, DCBLD2, DCHS2, DCLRE1A, DDB1, DDIT4L, DDX11, DDX54, DEFB129, DEGS2, DEMA1, DENND1B, DENND2C, DENND4B, DENND5B, DENND6B, DEPDC1, DEPDC1B, DEPP1, DERA, DES, DET1,
DGAT2, DGCR5, DGCR6, DGCR6L, DGKG, DGKH, DGKI, DHDH, DHRS11, DHRS4, DHRS4L1, DHX35, DHX38, DIAPH3, DIPK1C, DIRAS1, DIRAS2, DIS3L, DISP2, DISP3, DKK1, DLAT, DLG5, DLGAP5, DLL3,
DLX1, DMC1, DMRT1, DMRTA1, DMWD, DMXL2, DNAAF2, DNAAF3, DNAAF4-CCPG1, DNAAF6, DNAAF8, DNAH10, DNAH11, DNAH12, DNAH6, DNAH8, DNAJB9, DNAJC1, DNAJC17, DNAJC27, DNAJC27-AS1, DNAJC28, DNAJC30, DNASE1L1, DNER,
DNLZ, DNM3, DNMBP, DNMT3B, DOC2A, DOCK6, DOK1, DOK3, DOLK, DOP1B, DPAGT1, DPCD, DPEP2, DPF3, DPP3, DPPA4, DPY19L1, DPY19L2, DPY19L2P2, DPY19L2P4, DPY19L3, DPY19L4, DPYSL2, DPYSL4, DPYSL5,
DRAM1, DRC11, DRC2, DRC9, DRD1, DROSHA, DSCC1, DSEL, DSG2, DTD2, DTNBP1, DUOX1, DUS3L, DUSP14, DUSP23, DUSP26, DUSP3, DUSP6, DYNC1I1, DYNC2H1, DYNC2LI1, DYNLRB2, DYRK1B, DYRK3, DYSF,
DZIP1L, E2F5, E2F7, E2F8, ECHDC3, ECPAS, EDN1, EEF2KMT, EEIG2, EFCAB10, EFCAB13, EFCAB6, EFCAB7, EFHC1, EFHC2, EFHD1, EFNA5, EFNB3, EGFEM1P, EGFLAM, EGR3, EHHADH, EIF4E1B, EIF4E2, EIF4EBP1,
EIF4G1, EIF5A, EIF5B, ELAPOR1, ELAPOR2, ELFN2, ELK4, ELL3, ELMO1, ELMOD1, ELMOD3, ELN, ELOVL1, ELOVL3, ELOVL7, EMC6, EML2, EMSY, ENAH, ENDOG, ENHO, ENKD1, ENO4, ENOX1, ENTPD2,
ENTPD3, ENTPD5, ENTPD7, EPB41L4A, EPCAM, EPHX1, EPHX3, EPN3, EPO, EPS8, EPS8L2, ERAL1, ERBB3, ERBB4, ERCC4, EREG, ERICH5, ERICH6, ERLEC1, ERLIN1, ERMARD, ERO1B, ERRFI1, ERVMER34-1, ESPL1,
ESPN, ESR2, ESRP1, ESYT3, ETNK2, ETNPPL, ETV4, ETV5, ETV7, EVC, EVI5L, EXD3, EXO1, EXO5, EXOSC5, EXTL3, F2R, F2RL1, F2RL3, F3, F5, FA2H, FAAH, FAAP100, FABP5,
FAH, FAHD2A, FAIM, FAIM2, FAM114A1, FAM120A2P, FAM124A, FAM124B, FAM131B, FAM13C, FAM149A, FAM151B, FAM153CP, FAM156A, FAM161A, FAM161B, FAM162A, FAM162B, FAM163A, FAM167A, FAM171A2, FAM171B, FAM174B, FAM174C, FAM184B,
FAM201A, FAM20A, FAM20C, FAM216A, FAM218A, FAM229B, FAM234A, FAM234B, FAM47E-STBD1, FAM50B, FAM81A, FAM89B, FANCE, FANCI, FAT4, FAU, FAXC, FBF1, FBLL1, FBLN7, FBXL2, FBXL21P, FBXL6, FBXL8, FBXO10,
FBXO16, FBXO17, FBXO34, FBXO39, FBXW9, FCHO2, FDX2, FDXACB1, FEM1C, FER1L6-AS1, FERRY3, FGF14-IT1, FGF2, FGF22, FGFBP2, FGFR2, FGGY, FHIP1A, FHIP1B, FHIP2B, FHIT, FIGLA, FIGNL1, FIS1, FKBP14,
FKBP9, FKTN, FLJ42351, FLJ44511, FLJ45513, FLT3, FLT3LG, FLT4, FLYWCH2, FMN1, FMNL2, FMO5, FN1, FN3K, FNBP1L, FNDC1, FNDC4, FOSL2, FOXC1, FOXL2, FOXRED2, FRAS1, FREM2, FRMD3, FRMPD1,
FRZB, FSD1L, FST, FTCDNL1, FTX, FUT8, FUZ, FXYD7, FYTTD1, FZD2, FZD4, FZD5, FZD7, FZD8, GAA, GABRA2, GABRB2, GABRD, GAD2, GADD45G, GADL1, GAK, GAL, GAL3ST3, GAL3ST4,
GALNS, GALNT14, GALNT3, GALR1, GAPDHS, GAREM2, GARIN2, GARS1, GAS6, GAS7, GASK1A, GATA6, GATB, GBP1P1, GBP5, GBP6, GBX1, GCDH, GCOM1, GCSH, GDAP1, GDAP2, GDE1, GDF3, GEM,
GEMIN6, GFI1B, GFM1, GFPT2, GFRA3, GGH, GHR, GHSR, GINS1, GINS3, GINS4, GIPC3, GJA3, GJA4, GJB3, GJC3, GJD2, GLB1L2, GLCE, GLI3, GLIPR1L1, GLIPR1L2, GLMN, GLOD4, GLP1R,
GLS2, GLT8D2, GMNC, GMPR, GNA14, GNAL, GNAS, GNAZ, GNB2, GNB4, GNG11, GNG12, GNMT, GOLGA2, GOLIM4, GOLPH3L, GON7, GORASP2, GPAM, GPAT3, GPC5, GPER1, GPKOW, GPM6A, GPM6B,
GPN3, GPR107, GPR137B, GPR150, GPR158, GPR161, GPR18, GPR3, GPR34, GPR63, GPRASP3, GPRC5A, GPRC5B, GPRC5C, GPSM2, GPT2, GPX3, GRAMD1C, GRAMD2A, GREB1L, GREM1, GRIA4, GRK4, GRM8, GRTP1,
GRWD1, GSPT1, GSTA4, GSTM4, GSTZ1, GTF2F2, GTPBP4, GTSE1, GTSE1-DT, GUCY2D, GUCY2EP, GXYLT2, GYS1, H2AC14, H2AC25, H2AC8, H2AJ, H2BC10, H2BC14, H2BC26, H2BC5, H2BC8, H3-3B, H3C1, H4C3,
HAMP, HAP1, HAR1B, HARS2, HAS2, HAUS2, HBM, HCG11, HCG25, HCK, HCN3, HCRTR1, HDAC9, HDHD3, HECTD3, HECW2, HELLS, HERC4, HERC6, HES6, HEYL, HFM1, HHIPL1, HIBADH, HIGD2B,
HILPDA, HJURP, HLA-L, HLX, HMCN1, HMG20B, HMGA2, HMGB3, HMGCL, HMGN4, HMGXB3, HMHB1, HMSD, HNRNPUL1, HOMER3, HOPX, HOTTIP, HOXA13, HOXA2, HOXA9, HOXB4, HOXC4, HOXC5, HOXC6, HOXD9,
HPCA, HPCAL4, HPDL, HR, HRH3, HROB, HS3ST1, HS3ST3A1, HSCB, HSD11B2, HSD17B1, HSD17B10, HSD17B14, HSD17B4, HSD17B7, HSD3B7, HSD52, HSF5, HSPA12A, HSPA2, HSPA4L, HSPG2, HTR7, HTRA1, HTRA2,
HUNK, HYI, IARS1, ICA1L, IDH3B, IDNK, IDUA, IER2, IFI27L2, IFI30, IFRD1, IFT20, IFT22, IFT52, IFT81, IFT88, IGF2BP1, IGF2BP2, IGFBP6, IGFBP7, IGHMBP2, IGSF9, IKZF3, IKZF4, IL13RA1,
IL15RA, IL17D, IL18BP, IL1RAP, IL2, IL27, IL3RA, IL5RA, IL6, IL7, ILDR2, IMMP1L, IMPA1, IMPA2, INA, INGX, INPP5B, INTS1, INTS6L, INTU, IQSEC2, IRAK1BP1, IRAK4, IRF6, IRGM,
IRGQ, IRX4, ISCU, ISLR2, ISOC2, ITGA1, ITGA2, ITGA9, ITGAX, ITGB3, ITGB3BP, ITGB4, ITGB5, ITGB8, ITIH5, JAM2, JAM3, JOSD2, JPH1, JPH2, KANK2, KANK3, KASH5, KAT5, KATNAL2,
KCNA1, KCND1, KCNE3, KCNF1, KCNG3, KCNH1, KCNJ10, KCNJ11, KCNJ2, KCNJ4, KCNJ5, KCNJ5-AS1, KCNJ8, KCNK12, KCNK13, KCNK3, KCNMB1, KCNMB2, KCNMB4, KCNN3, KCNS3, KCNT1, KCNT2, KCTD10, KCTD11,
KCTD15, KCTD19, KDELR3, KDF1, KDM3A, KGD4, KIAA0513, KIAA1143, KIAA1217, KIAA1549, KIAA1586, KIAA2013, KIF16B, KIF17, KIF1B, KIF24, KIF26B, KIF27, KIF4A, KIF5A, KIF6, KIF7, KIRREL1, KIRREL2, KITLG,
KL, KLC3, KLF14, KLF4, KLHDC9, KLHL23, KLHL26, KLHL27, KLHL35, KLHL8, KLRG2, KMO, KNDC1, KNL1, KRABD1, KREMEN1, KRI1, KRT18, KRT19, KY, L3MBTL1, LACC1, LAMA3, LAMA5, LAMC1,
LAMP3, LARP6, LARP7, LARS2, LBR, LCA5, LDAH, LEKR1, LEMD2, LGALS12, LGALS3, LGALS8-AS1, LGALS9C, LGR5, LGR6, LHFPL4, LHFPL6, LHPP, LHX6, LIG1, LIN28A, LIN37, LIN52, LIN7B, LINC00173,
LINC00324, LINC00336, LINC00467, LINC00471, LINC00472, LINC00475, LINC00574, LINC00612, LINC00652, LINC00685, LINC01558, LINC01599, LINC02870, LINC02877, LINC02913, LINC03042, LINGO3, LIPG, LIPT1, LIPT2, LLGL1, LMCD1, LMLN, LMTK1, LOC100128398,
LOC100129046, LOC100129518, LOC100129620, LOC100130950, LOC100133091, LOC100268168, LOC100270746, LOC100287042, LOC100288974, LOC100505715, LOC100506023, LOC100506136, LOC100506368, LOC100506688, LOC100507346, LOC100507600, LOC148709, LOC155060, LOC283194, LOC283335, LOC283683, LOC284023, LOC284798, LOC285626, LOC339529,
LOC344967, LOC375196, LOC389705, LOC391322, LOC400548, LOC440461, LOC554206, LOC642236, LOC642846, LOC643201, LOC643923, LOC646762, LOC646903, LOC647323, LOC728024, LOC728084, LOC728392, LOC728739, LOC728819, LOC729506, LOC729609, LOC730101, LOC730668, LORICRIN, LOX,
LOXL4, LPAR3, LPCAT4, LRAT, LRFN3, LRFN4, LRFN5, LRG1, LRGUK, LRIF1, LRIG3, LRP4, LRP6, LRRC1, LRRC10B, LRRC2, LRRC23, LRRC25, LRRC28, LRRC3, LRRC34, LRRC36, LRRC45, LRRC49, LRRC56,
LRRC57, LRRC71, LRRC8E, LRRK2, LRRN1, LRRN2, LRTOMT, LTBP1, LUC7L3, LVRN, LY96, LYAR, LYPD6B, LYRM2, LYSMD1, LZTR1, LZTS2, MAFF, MAFK, MAGED2, MAGEH1, MAIP1, MAK, MAL2, MALAT1,
MAN2C1, MAOA, MAP1LC3B2, MAP3K11, MAP3K13, MAP6, MAP6D1, MAP7D2, MAP9, MAPK11, MAPK12, MAPK15, MAPK8IP1, MAPRE3, MARCHF10, MARCHF4, MARCKS, MARK1, MARVELD2, MATN2, MATN3, MAU2, MBD2, MBD6, MCC,
MCEE, MCEMP1, MCF2L2, MCM10, MCM4, MCMDC2, MCOLN2, MCPH1, MCRIP1, MCRS1, MCTP1, MDFI, MDH2, MDK, MED8, MEG3, MEGF10, MEGF8, MEIOC, MELK, MELTF, MERTK, MESP1, MESP2, MEST,
MET, METAP1D, METTL8, MFAP3L, MFNG, MFSD2B, MFSD8, MIA2, MICAL3, MICU3, MIF4GD, MINDY4, MIR1227, MIR1248, MIR1258, MIR1288, MIR145, MIR1470, MIR152, MIR18A, MIR19A, MIR19B1, MIR203A, MIR20A, MIR22HG,
MIR2682, MIR3143, MIR3148, MIR3150A, MIR3150B, MIR3154, MIR3178, MIR320C1, MIR34B, MIR34C, MIR3649, MIR375, MIR3909, MIR4322, MIR4488, MIR4493, MIR4664, MIR4710, MIR4734, MIR4752, MIR4777, MIR4783, MIR574, MIR589, MIR596,
MIR600, MIR9-1, MIR9-2, MIS18A, MISO1, MITF, MIXL1, MKRN1, MKS1, MLF1, MMAA, MMP24, MMP25, MMRN1, MN1, MOB1B, MOB2, MOGAT1, MORF4L2, MOS, MOXD1, MPC1, MPHOSPH10, MPP3, MPP7,
MPST, MPV17L2, MPZL1, MPZL2, MRE11, MRGPRX2, MRNIP, MRPL11, MRPL15, MRPL2, MRPL20, MRPL21, MRPL28, MRPL4, MRPL9, MRPS12, MRPS14, MRPS16, MRPS2, MRPS23, MRPS24, MRPS26, MRPS27, MRPS7, MSANTD3,
MSI1, MSL3B, MSRA, MSRB1, MSRB3, MSS51, MSTO1, MSX2, MT1A, MT1F, MT1L, MT2A, MT3, MTARC1, MTARC2, MTCP1, MTERF4, MTG2, MTHFD1L, MTIF2, MTSS1, MTSS2, MTTP, MTUS1, MTX1,
MUTYH, MVB12A, MVD, MYH10, MYH14, MYL6B, MYO10, MYO1B, MYO1D, MYO6, MYOF, MYOM2, MYRF, MYRIP, MYZAP, N4BP2, NAALAD2, NAGPA, NAIF1, NANP, NAP1L2, NAP1L5, NAT16, NBN, NBPF1,
NBPF3, NBR2, NCBP2, NCSTN, NDEL1, NDFIP2, NDP, NDUFA11, NDUFA6, NDUFAF1, NDUFAF4, NDUFB2, NDUFB5, NDUFV1, NEBL, NECTIN3, NEDD4L, NEFH, NEGR1, NEIL3, NEK10, NEK4, NEK5, NELFB, NENF,
NES, NEU1, NEURL1, NEUROG3, NEXN, NF1, NFASC, NFATC2, NFATC4, NFKBIB, NFKBIE, NFKBIZ, NGDN, NHEJ1, NHLRC1, NHLRC3, NHSL2, NHSL3, NICN1, NICOL1, NIF3L1, NIM1K, NINL, NIPAL1, NIPAL2,
NIPAL4, NIPSNAP3B, NIT2, NKAIN2, NKAP, NKX2-2, NKX2-3, NKX2-6, NKX3-1, NKX6-1, NLGN2, NMB, NMBR, NMNAT3, NMRAL2P, NMU, NMUR1, NOC2L, NOCT, NODAL, NOL3, NOP14, NOP53, NOP9, NOS1AP,
NOTO, NOVA2, NOXA1, NPAS2, NPBWR1, NPHP1, NPL, NPM2, NPPC, NPTX1, NPY, NQO1, NR1H2, NR1H3, NRGN, NRIP2, NRIP3, NRN1, NSL1, NSUN7, NT5C3B, NT5DC3, NT5M, NTF3, NTHL1,
NTN4, NTNG2, NTRK3, NUDT1, NUDT11, NUDT12, NUDT13, NUDT14, NUDT15, NUDT16L2P, NUDT17, NUDT2, NUDT5, NUDT7, NUF2, NUFIP2, NUMA1, NUP188, NUP62CL, NUP88, NUSAP1, NVL, OAZ3, ODAD2, OFD1,
OGDHL, OGFOD3, OGN, OIP5, OLFM2, OLFML2A, OLFML2B, OLIG1, OPHN1, OPLAH, OSBP2, OSCP1, OSR2, OST4, OTOP2, OTULINL, OVOL1, OXR1, OXT, P2RX4, P2RX6, P2RX6P, P2RY8, P4HA2, PA2G4,
PAAF1, PABPN1, PACRG, PACSIN1, PACSIN3, PADI2, PAIP1, PANK4, PAPLN, PAPOLG, PARD3, PARD3B, PARPBP, PARS2, PARVA, PASK, PBXIP1, PC, PCBP2, PCDH12, PCDHB14, PCDHGC4, PCED1A, PCLO, PCOTH,
PCSK1, PCSK4, PDCD11, PDCD1LG2, PDCL3, PDE1B, PDE1C, PDE8B, PDGFC, PDGFRB, PDGFRL, PDLIM1, PDLIM3, PDZD11, PDZD9, PEF1, PEG10, PELO, PERP, PEX11A, PEX11G, PEX13, PEX14, PEX39, PEX5L,
PEX7, PFN2, PFN4, PGAM2, PGAP3, PGBD1, PGCKA1, PGF, PGLYRP2, PGPEP1, PGRMC2, PHB1, PHB2, PHF24, PHF8, PHKA1, PHKG2, PHLDA3, PHOSPHO1, PI16, PIAS3, PICALM, PICK1, PIGA, PIGS,
PIGW, PIGZ, PIH1D1, PIK3R6, PILRA, PIMREG, PIP5K1B, PITPNM3, PKMYT1, PKP1, PKP2, PLA2G4A, PLA2G4C, PLA2R1, PLAAT5, PLBD2, PLCXD1, PLD1, PLEKHD1, PLEKHF2, PLEKHG6, PLEKHH1, PLEKHH2, PLEKHH3, PLEKHO2,
PLIN3, PLIN5, PLOD2, PLPP5, PLPPR5, PLSCR4, PLXNA2, PLXND1, PM20D2, PMEPA1, PMM2, PMS2, PNKD, PNMA2, PNPLA2, PNPLA3, PNPLA5, PNPLA7, PNPT1, POC1A, PODN, PODXL2, POGZ, POLK, POLL,
POLQ, POLR2B, POLR2H, POLR2J4, POLR3F, POLR3K, POM121L2, POMT2, PON3, POP4, POPDC1, POPDC3, POU2AF1, PP12613, PPARG, PPDPF, PPFIA2, PPFIBP1, PPIAL4G, PPIL3, PPM1H, PPM1J, PPME1, PPP1R13L, PPP1R1A,
PPP1R1B, PPP1R3C, PPP1R3E, PPP1R3G, PPP1R42, PRCP, PRDM14, PRDM15, PRDM5, PRDM6, PRDX6, PRELID1, PRELID2, PREPL, PRICKLE1, PRKAA2, PRKAB1, PRKAG1, PRKAR2B, PRKDC, PRLHR, PROK2, PROSER1, PRP4K, PRPF4,
PRPF40B, PRPF6, PRR12, PRR14, PRR16, PRR18, PRRG1, PRRG4, PRRT1, PRRT3, PRRT4, PRRX2, PRSS12, PRSS3, PRSS33, PRSS35, PRTFDC1, PRXL2A, PRXL2C, PSD3, PSEN2, PSMC2, PSMC4, PSMD5, PSMD7,
PSRC1, PTBP2, PTCD2, PTENP1, PTGER2, PTGES, PTGR2, PTGS1, PTGS2, PTH2R, PTK7, PTP4A1, PTPDC1, PTPN11, PTPN13, PTPN5, PTPRF, PTRHD1, PUS10, PUS3, PVALEF, PVR, PYCR1, PYGL, PYGO1,
PYROXD2, QNG1, QPCT, QRFPR, QTRT1, RAB17, RAB20, RAB23, RAB24, RAB30, RAB31, RAB32, RAB39A, RAB3A, RAB3C, RAB3IL1, RAB3IP, RAB9B, RABL2B, RAD1, RAD54B, RAD54L, RAET1G, RAI14, RALGPS1,
RAMAC, RAMP1, RAP1GAP, RAPGEF4, RAPGEFL1, RAPH1, RARS1, RASAL1, RASAL2, RASAL3, RASD1, RASGEF1C, RASGRF1, RASL11B, RASSF10, RASSF4, RASSF6, RASSF8, RAVER2, RBIS, RBM11, RBM17, RBM18, RBM24, RBM47,
RBM5, RBM7, RBMS2, RBMS3, RBPMS, RCBTB1, RDH13, RDM1, REC8, REEP2, RELB, REM1, RERG, RET, RETREG2, RETSAT, REX1BD, RFC2, RFC3, RFC4, RFESD, RFLNB, RFX6, RFX8, RGMA,
RGP1, RGS1, RGS11, RGS17, RGS5, RHBG, RHCG, RHEBL1, RHOB, RNF32-DT, RRM2, RTL8A, RTL8B, S1PR3, SACK1F, SANBR, SHISAL2B, SHTN1, SINHCAF, SIRAL1, SLC33A2, SLC49A3, SLC60A1, SLC66A1, SLC9A3-OT1,
SPACA9, SPMIP4, SVBP, TEDC2, TENT5B, TLCD3A, TLCD3B, TMEM277P, TMT1B, VCF2, VMA22, VPS35L, WDCP, ZNF473CR

Set: H3K4me1_CD4+ CD25- Th Primary Cells
